Curated Gene Ontology annotations of one organism
Evidence codes: EXP inferred from experiment; ISS sequence or structural similarity

2-(3-amino-3-carboxypropyl)histidine synthase complex (cellular component, GO:0120513)
- DPH2 (2-(3-amino-3-carboxypropyl)histidine synthase subunit 2): part of, ISS
- DPH1 (2-(3-amino-3-carboxypropyl)histidine synthase subunit 1): part of, ISS

Golgi membrane (cellular component, GO:0000139)
- ATG9 (Autophagy-related protein 9): located in, ISS
- YOP1 (Protein YOP1): located in, ISS

Ndc80 complex (cellular component, GO:0031262)
- NDC80 (Probable kinetochore protein NDC80): part of, ISS
- NUF2 (Probable kinetochore protein NUF2): part of, ISS
- SPC25 (Probable kinetochore protein SPC25): part of, ISS

Prp19 complex (cellular component, GO:0000974)
- CWC2 (Pre-mRNA-splicing factor CWC2): part of, ISS

Set1C/COMPASS complex (cellular component, GO:0048188)
- SET1 (Histone-lysine N-methyltransferase, H3 lysine-4 specific): part of, ISS

chromosome (cellular component, GO:0005694)
- SPT6 (Transcription elongation factor SPT6): located in, ISS
- ESA1 (Histone acetyltransferase ESA1): located in, ISS
- SET5 (Histone-lysine N-methyltransferase SET5): located in, ISS
- RAD5 (DNA-dependent ATPase/E3 ubiquitin-protein ligase RAD5): located in, ISS

cytoplasm (cellular component, GO:0005737)
- ATG1 (Serine/threonine-protein kinase ATG1): located in, ISS
- TRM10 (tRNA (guanine(9)-N1)-methyltransferase): located in, ISS
- ATG4 (Cysteine protease ATG4): located in, ISS
- DPH2: located in, ISS
- RMT2 (Protein arginine N-methyltransferase 2): located in, ISS
- ATG26 (Sterol 3-beta-glucosyltransferase): located in, ISS
- SFH5 (Phosphatidylinositol transfer protein SFH5): located in, ISS
- BUD32 (EKC/KEOPS complex subunit BUD32): located in, ISS
- GLC3 (1,4-alpha-glucan-branching enzyme): located in, ISS
- SET5: located in, ISS
- DUS3 (tRNA-dihydrouridine(47) synthase [NAD(P)(+)]): located in, ISS
- DPH1: located in, ISS
- CNBF2260 (Acyl-protein thioesterase 1): located in, ISS
- PNO1 (Pre-rRNA-processing protein PNO1): located in, ISS

cytoplasmic vesicle membrane (cellular component, GO:0030659)
- ATG9: located in, ISS

cytosol (cellular component, GO:0005829)
- NCS6 (Cytoplasmic tRNA 2-thiolation protein 1): located in, ISS

endoplasmic reticulum membrane (cellular component, GO:0005789)
- ATG9: located in, ISS
- YOP1: located in, ISS
- ALG3 (Dol-P-Man:Man(5)GlcNAc(2)-PP-Dol alpha-1,3-mannosyltransferase): located in, ISS
- SFH5: located in, ISS
- ATG2 (Autophagy-related protein 2): located in, ISS
- ALG14 (UDP-N-acetylglucosamine transferase subunit ALG14): located in, ISS
- TSC10 (3-ketodihydrosphingosine reductase TSC10): located in, ISS

endosome membrane (cellular component, GO:0010008)
- SNX4 (Sorting nexin-4): located in, ISS

extracellular region (cellular component, GO:0005576)
- LAC1 (Laccase-1): located in, EXP PMID:11500433
- CDA2 (Chitin deacetylase 2): located in, EXP PMID:11504924

membrane (cellular component, GO:0016020)
- ATG26: located in, ISS

mitochondrial inner membrane (cellular component, GO:0005743)
- ATM1 (Iron-sulfur clusters transporter ATM1, mitochondrial): located in, ISS
- TIM22 (Mitochondrial import inner membrane translocase subunit TIM22): located in, ISS
- COX16 (Cytochrome c oxidase assembly protein COX16, mitochondrial): located in, ISS

mitochondrial intermembrane space (cellular component, GO:0005758)
- COX19 (Cytochrome c oxidase assembly protein COX19): located in, ISS
- CCP1 (Cytochrome c peroxidase, mitochondrial): located in, ISS

mitochondrial matrix (cellular component, GO:0005759)
- CAF17 (Iron-sulfur cluster assembly factor IBA57 homolog, mitochondrial): located in, ISS
- CNBA4490 (Succinate dehydrogenase assembly factor 2, mitochondrial): located in, ISS
- CCP1: located in, ISS
- CNBB1660 (Succinate dehydrogenase assembly factor 3, mitochondrial): located in, ISS
- TSF1 (Elongation factor Ts, mitochondrial): located in, ISS

mitochondrial outer membrane (cellular component, GO:0005741)
- CBR1 (NADH-cytochrome b5 reductase 1): located in, ISS
- GEM1 (Mitochondrial Rho GTPase 1): located in, ISS

nuclear membrane (cellular component, GO:0031965)
- ALG14: located in, ISS

nucleus (cellular component, GO:0005634)
- RAI1 (Decapping nuclease RAI1): located in, ISS
- FPR4 (FK506-binding protein 4): located in, ISS
- TRM10: located in, ISS
- CYP8 (Peptidyl-prolyl cis-trans isomerase-like 2): located in, ISS
- SPT6: located in, ISS
- ATG4: located in, ISS
- TRM61 (tRNA (adenine(58)-N(1))-methyltransferase catalytic subunit TRM61): located in, ISS
- LIG4 (DNA ligase 4): located in, ISS
- RMT2: located in, ISS
- SSA1 (Transcriptional coregulator SSA1): located in, ISS; located in, ISS PMID:17040492
- ESA1: located in, ISS
- SPC25: located in, ISS
- BUD32: located in, ISS
- SET5: located in, ISS
- TRM6 (tRNA (adenine(58)-N(1))-methyltransferase non-catalytic subunit TRM6): located in, ISS
- DUS3: located in, ISS
- CNBF2260: located in, ISS
- RAD5: located in, ISS

phagophore assembly site (cellular component, GO:0000407)
- ATG4: located in, ISS

phagophore assembly site membrane (cellular component, GO:0034045)
- ATG1: located in, ISS
- ATG9: located in, ISS
- SNX4: located in, ISS
- ATG2: located in, ISS

plasma membrane (cellular component, GO:0005886)
- CDA2: located in, ISS

vacuolar membrane (cellular component, GO:0005774)
- ATG8 (Autophagy-related protein 8): located in, ISS

1,4-alpha-glucan branching enzyme activity (molecular function, GO:0003844)
- GLC3: enables, ISS

2-(3-amino-3-carboxypropyl)histidine synthase activity (molecular function, GO:0090560)
- DPH2: contributes to, ISS
- DPH1: enables, ISS; contributes to, ISS

3-dehydrosphinganine reductase activity (molecular function, GO:0047560)
- TSC10: enables, ISS

4 iron, 4 sulfur cluster binding (molecular function, GO:0051539)
- DPH2: enables, ISS
- DPH1: enables, ISS

ATP hydrolysis activity (molecular function, GO:0016887)
- RRP3 (ATP-dependent rRNA helicase RRP3): enables, ISS
- SPB4 (ATP-dependent rRNA helicase SPB4): enables, ISS
- SWR1 (Chromatin remodeling protein SWR1): enables, ISS
- INO80 (Chromatin-remodeling ATPase INO80): enables, ISS
- RAD5: enables, ISS

ATP-dependent H2AZ histone chaperone activity (molecular function, GO:0140849)
- SWR1: enables, ISS

ATP-dependent activity, acting on DNA (molecular function, GO:0008094)
- RAD5: enables, ISS

DNA ligase (ATP) activity (molecular function, GO:0003910)
- LIG4: enables, ISS

DNA polymerase activity (molecular function, GO:0034061)
- POL2 (DNA polymerase epsilon catalytic subunit A): enables, ISS

GTPase activity (molecular function, GO:0003924)
- CNBB1090 (GPN-loop GTPase 3): enables, ISS
- RAS1 (Ras-like protein): enables, ISS

NADH dehydrogenase activity (molecular function, GO:0003954)
- CBR1: enables, ISS

NADPH binding (molecular function, GO:0070402)
- TSC10: enables, ISS

RNA NAD+-cap (NAD+-forming) hydrolase activity (molecular function, GO:0110152)
- RAI1: enables, ISS

RNA binding (molecular function, GO:0003723)
- SET1: enables, ISS

U6 snRNA binding (molecular function, GO:0017070)
- CWC2: enables, ISS

UDP-glucose:hexose-1-phosphate uridylyltransferase activity (molecular function, GO:0008108)
- GAL7 (Galactose-1-phosphate uridylyltransferase): enables, ISS

chitin deacetylase activity (molecular function, GO:0004099)
- CDA3 (Chitin deacetylase 3): enables, ISS
- CDA2: enables, ISS

cytochrome-b5 reductase activity, acting on NAD(P)H (molecular function, GO:0004128)
- CBR1: enables, ISS

cytochrome-b5 reductase activity, acting on NADH (molecular function, GO:0090524)
- CBR1: enables, ISS

cytochrome-c peroxidase activity (molecular function, GO:0004130)
- CCP1: enables, ISS

dol-P-Man:Man(5)GlcNAc(2)-PP-Dol alpha-1,3-mannosyltransferase activity (molecular function, GO:0052925)
- ALG3: enables, ISS

ferrous iron binding (molecular function, GO:0008198)
- DPH3 (Diphthamide biosynthesis protein 3): enables, ISS

histone H3K4 trimethyltransferase activity (molecular function, GO:0140999)
- SET1: enables, ISS

histone acetyltransferase activity (molecular function, GO:0004402)
- ESA1: enables, ISS

histone methyltransferase activity (molecular function, GO:0042054)
- SET5: enables, ISS

hydroquinone:oxygen oxidoreductase activity (molecular function, GO:0052716)
- LAC1: enables, EXP PMID:8300520

iron chaperone activity (molecular function, GO:0034986)
- DPH3: enables, ISS

iron-sulfur cluster binding (molecular function, GO:0051536)
- NAR1 (Cytosolic Fe-S cluster assembly factor NAR1): enables, ISS

mRNA dihydrouridine synthase activity (molecular function, GO:0106414)
- DUS3: enables, ISS

microtubule binding (molecular function, GO:0008017)
- NDC80: enables, ISS
- NUF2: enables, ISS

palmitoyl-(protein) hydrolase activity (molecular function, GO:0008474)
- CNBF2260: enables, ISS

peptide 2-hydroxyisobutyryltransferase activity (molecular function, GO:0106226)
- ESA1: enables, ISS

peptide crotonyltransferase activity (molecular function, GO:0140064)
- ESA1: enables, ISS

peptidyl-prolyl cis-trans isomerase activity (molecular function, GO:0003755)
- FPR4: enables, ISS

polynucleotide 5'-hydroxyl-kinase activity (molecular function, GO:0051731)
- GRC3 (Polynucleotide 5'-hydroxyl-kinase GRC3): enables, ISS

pre-mRNA binding (molecular function, GO:0036002)
- CWC2: enables, ISS

protein serine kinase activity (molecular function, GO:0106310)
- ATG1: enables, ISS
- HOG1 (Mitogen-activated protein kinase HOG1): enables, ISS
- BUD32: enables, ISS

protein-lysine-acetyltransferase activity (molecular function, GO:0061733)
- HAT1 (Histone acetyltransferase type B catalytic subunit): enables, ISS
- ESA1: enables, ISS

sterol 3-beta-glucosyltransferase activity (molecular function, GO:0016906)
- ATG26: enables, ISS

tRNA (guanosine(9)-N1)-methyltransferase activity (molecular function, GO:0052905)
- TRM10: enables, ISS

tRNA binding (molecular function, GO:0000049)
- NCS6: enables, ISS

transcription coregulator activity (molecular function, GO:0003712)
- SSA1: enables, ISS (has input UniProtKB:Q5KEA0; happens during cellular response to glucose starvation) PMID:17040492

ubiquitin protein ligase activity (molecular function, GO:0061630)
- CYP8: enables, ISS
- RAD5: enables, ISS

double-strand break repair via classical nonhomologous end joining (biological process, GO:0097680)
- LIG4: involved in, ISS

error-free postreplication DNA repair (biological process, GO:0042275)
- RAD5: involved in, ISS

iron-sulfur cluster assembly (biological process, GO:0016226)
- NAR1: involved in, ISS

mRNA cis splicing, via spliceosome (biological process, GO:0045292)
- CWC2: involved in, ISS

mitochondrial electron transport, succinate to ubiquinone (biological process, GO:0006121)
- CNBA4490: involved in, ISS

mitotic sister chromatid biorientation (biological process, GO:1990758)
- NDC80: involved in, ISS

positive regulation of RNA splicing (biological process, GO:0033120)
- CWC2: involved in, ISS

positive regulation of cell cycle (biological process, GO:0045787)
- CWC2: involved in, ISS

protein histidyl modification to diphthamide (biological process, GO:0017183)
- CBR1: involved in, ISS
- DPH3: involved in, ISS
- DPH2: involved in, ISS
- DPH1: involved in, ISS

protein-FAD linkage (biological process, GO:0018293)
- CNBA4490: involved in, ISS

rRNA processing (biological process, GO:0006364)
- GRC3: involved in, ISS

replication fork reversal (biological process, GO:0071932)
- RAD5: involved in, ISS

sphingolipid biosynthetic process (biological process, GO:0030148)
- TSC10: involved in, ISS

spliceosomal snRNP assembly (biological process, GO:0000387)
- CWC2: involved in, ISS

tRNA thio-modification (biological process, GO:0034227)
- NCS6: involved in, ISS

tRNA wobble base 5-methoxycarbonylmethyl-2-thiouridinylation (biological process, GO:0002926)
- CBR1: involved in, ISS
- DPH3: involved in, ISS

tRNA wobble uridine modification (biological process, GO:0002098)
- NCS6: involved in, ISS

transcription initiation-coupled chromatin remodeling (biological process, GO:0045815)
- SWR1: involved in, ISS

translesion synthesis (biological process, GO:0019985)
- RAD5: involved in, ISS

Organism: Cryptococcus deneoformans B-3501A
